Organism: Homo sapiens
Source: Harmonizome dataset NURSA Protein Complexes
Set type: protein complex
Association: protein-protein complex associations by identification of protein in complex recovered using IP-MS
Measurement: protein complex by immuno-precipitation followed by mass spectrometry

Genes (96):
- MYH9 (myosin heavy chain 9)
- SEPTIN9 (septin 9)
- OTUD4 (OTU deubiquitinase 4)
- DSG1 (desmoglein 1)
- ASAP2 (ArfGAP with SH3 domain, ankyrin repeat and PH domain 2)
- FLNA (filamin A)
- DDX39A (DExD-box helicase 39A)
- VIM (vimentin)
- HSPA1A (heat shock protein family A (Hsp70) member 1A)
- TJP1 (tight junction protein 1)
- ACTB (actin beta)
- RPS4X (ribosomal protein S4 X-linked)
- GCN1 (GCN1 activator of EIF2AK4)
- CLCF1 (cardiotrophin like cytokine factor 1)
- FHL3 (four and a half LIM domains 3)
- PTBP1 (polypyrimidine tract binding protein 1)
- DSP (desmoplakin)
- EFHB (EF-hand domain family member B)
- LACRT (lacritin)
- CCAR1 (cell division cycle and apoptosis regulator 1)
- UBQLN1 (ubiquilin 1)
- MFAP4 (microfibril associated protein 4)
- LOC100289290
- PCBP1 (poly(rC) binding protein 1)
- LMNA (lamin A/C)
- ACTG2 (actin gamma 2, smooth muscle)
- PRDX6 (peroxiredoxin 6)
- TUBA3E (tubulin alpha 3e)
- TUBA4A (tubulin alpha 4a)
- TRIP13 (thyroid hormone receptor interactor 13)
- HSPA2 (heat shock protein family A (Hsp70) member 2)
- NSUN4 (NOP2/Sun RNA methyltransferase 4)
- HNRNPR (heterogeneous nuclear ribonucleoprotein R)
- HSPA5 (heat shock protein family A (Hsp70) member 5)
- HNRNPDL (heterogeneous nuclear ribonucleoprotein D like)
- CCAR2 (cell cycle and apoptosis regulator 2)
- S100A9 (S100 calcium binding protein A9)
- CEP170 (centrosomal protein 170)
- PHGDH (phosphoglycerate dehydrogenase)
- TRIM21 (tripartite motif containing 21)
- MYCBP (MYC binding protein)
- GTF2I (general transcription factor IIi)
- SYNCRIP (synaptotagmin binding cytoplasmic RNA interacting protein)
- HSPA1B (heat shock protein family A (Hsp70) member 1B)
- CAND1 (cullin associated and neddylation dissociated 1)
- MAD1L1 (mitotic arrest deficient 1 like 1)
- FLNB (filamin B)
- PUF60 (poly(U) binding splicing factor 60)
- RFC5 (replication factor C subunit 5)
- HSPD1 (heat shock protein family D (Hsp60) member 1)
- DCD (dermcidin)
- TOP2A (DNA topoisomerase II alpha)
- NUMA1 (nuclear mitotic apparatus protein 1)
- TPR (translocated promoter region, nuclear basket protein)
- TNPO2 (transportin 2)
- NPM1 (nucleophosmin 1)
- HSP90AB1 (heat shock protein 90 alpha family class B member 1)
- HSP90AA1 (heat shock protein 90 alpha family class A member 1)
- RBM25 (RNA binding motif protein 25)
- MAGED2 (MAGE family member D2)
- S100A8 (S100 calcium binding protein A8)
- HSPA8 (heat shock protein family A (Hsp70) member 8)
- HSPB1 (heat shock protein family B (small) member 1)
- RBBP4 (RB binding protein 4, chromatin remodeling factor)
- DNAH11 (dynein axonemal heavy chain 11)
- HSPA6 (heat shock protein family A (Hsp70) member 6)
- ZSWIM9 (zinc finger SWIM-type containing 9)
- TUBB2A (tubulin beta 2A class IIa)
- SYNE2 (spectrin repeat containing nuclear envelope protein 2)
- TRRAP (transformation/transcription domain associated protein)
- HRNR (hornerin)
- FRYL (FRY like transcription coactivator)
- CRBN (cereblon)
- EEF1G (eukaryotic translation elongation factor 1 gamma)
- PCBP2 (poly(rC) binding protein 2)
- RUVBL2 (RuvB like AAA ATPase 2)
- TUBA1C (tubulin alpha 1c)
- HNRNPK (heterogeneous nuclear ribonucleoprotein K)
- RIF1 (replication timing regulatory factor 1)
- TUBB4B (tubulin beta 4B class IVb)
- HSPA1L (heat shock protein family A (Hsp70) member 1 like)
- HNRNPU (heterogeneous nuclear ribonucleoprotein U)
- CREBRF (CREB3 regulatory factor)
- EIF4A1 (eukaryotic translation initiation factor 4A1)
- HNRNPH1 (heterogeneous nuclear ribonucleoprotein H1)
- RPL8 (ribosomal protein L8)
- RPL7 (ribosomal protein L7)
- EEF1A1 (eukaryotic translation elongation factor 1 alpha 1)
- ZYX (zyxin)
- SEC13 (SEC13 homolog, nuclear pore and COPII component)
- PDCD6IP (programmed cell death 6 interacting protein)
- TBC1D10C (TBC1 domain family member 10C)
- ANKRD28 (ankyrin repeat domain 28)
- PARP1 (poly(ADP-ribose) polymerase 1)
- TUBB (tubulin beta class I)
- HNRNPC (heterogeneous nuclear ribonucleoprotein C)

Gene set: BL5271 (TOPORS)
